GO0032570 response to progesterone stimulus
Homo sapiens, miEAA, miRWalk GO mature

microRNAs (65):
- hsa-miR-342-5p
- hsa-miR-125b-5p
- hsa-miR-503-5p
- hsa-miR-151a-3p
- hsa-let-7i
- hsa-miR-10a-5p
- hsa-miR-424-5p
- hsa-let-7i-5p
- hsa-miR-122-5p
- hsa-miR-199a-3p
- hsa-miR-192-5p
- hsa-miR-185-5p
- hsa-miR-124-3p
- hsa-let-7e-5p
- hsa-miR-633
- hsa-miR-203a-3p
- hsa-miR-21-5p
- hsa-let-7a-5p
- hsa-miR-26b-5p
- hsa-miR-15b-5p
- hsa-miR-1226-3p
- hsa-miR-24-3p
- hsa-miR-1-3p
- hsa-miR-20a-5p
- hsa-miR-335-5p
- hsa-miR-375-3p
- hsa-miR-373-3p
- hsa-miR-183-5p
- hsa-miR-215-5p
- hsa-miR-18a-5p
- hsa-miR-16-5p
- hsa-miR-148b-3p
- hsa-miR-34b-5p
- hsa-miR-744-5p
- hsa-miR-98-5p
- hsa-miR-34c-5p
- hsa-miR-34a-5p
- hsa-miR-30c-5p
- hsa-miR-103a-3p
- hsa-miR-92a-3p
- hsa-miR-155-5p
- hsa-miR-195-5p
- hsa-miR-26a-5p
- hsa-miR-199a-5p
- hsa-miR-29a-3p
- hsa-miR-15a-5p
- hsa-miR-7-5p
- hsa-let-7d-5p
- hsa-let-7b-5p
- hsa-miR-613
- hsa-miR-30b-5p
- hsa-miR-30a-3p
- hsa-miR-19a-3p
- hsa-miR-107
- hsa-miR-663a
- hsa-miR-17-5p
- hsa-miR-132-3p
- hsa-miR-19b-3p
- hsa-miR-302d-3p
- hsa-miR-378a-3p
- hsa-miR-141-3p
- hsa-miR-146a-5p
- hsa-miR-372-3p
- hsa-miR-128-3p
- hsa-miR-30a-5p
